# PIK3CD (phosphatidylinositol-4,5-bisphosphate 3-kinase catalytic subunit delta)

Organism: Homo sapiens
Source: KEA3, ARCHS4.coexp library
Content: genes co-expressed with the kinase across public RNA-seq samples

Co-expressed genes (300):
TCIRG1 C5AR1 VASP ACAP1 ARHGAP25 RARA WIPF1 PREX1 MLLT6 LRRC25 IFITM2 CXCR1 FAM157A LIMD2 PPP1R18 GYPC ARHGEF1 MEFV IL17RA MXD1 CR1 RASSF5 PRKCD IKZF1 GPSM3
LRP10 PTPN6 NOP53 SIRPB1 RNF44 TLR6 DENND1C TAGAP LFNG HK3 PBXIP1 MNDA TMEM154 HSH2D CYTH1 FGR LCP1 IMPDH1 IRF1 ZDHHC18 NLRP12 NLRC3 SYK RASSF2 ARRB2
TAP1 FLI1 SUN2 DPEP2 PSD4 FPR1 SMAP2 WAS ATG16L2 ZAP70 FCMR CNN2 MX2 LILRA1 PBX2 EML3 APBB1IP GIMAP8 AKNA SASH3 PARVG PPM1M CARMIL2 STK10 PILRA
NCF1B ARHGAP9 FCGR3B KLF13 AQP9 RASA3 HLA-B DOCK2 JADE2 ADGRE5 LGALS9 ADAM8 TYK2 ITGB2 PLCB2 PTPRC RGS14 LSP1 LIMK2 TNFRSF10C ARHGAP45 EHBP1L1 MOB3A UNC13D SIPA1
IL4R PROK2 SH3BP1 FAM78A LCP2 ICAM3 GRK2 SBNO2 CSF2RB VNN2 CCDC69 SORL1 LILRA5 ELF4 NLRP1 ITGAL LILRA6 CD7 IL6R NFAM1 XPO6 TMC8 LILRA2 PTK2B ARHGEF18
CSF3R SHKBP1 DOCK8 CORO1A TEPSIN CLEC7A GNAI2 P2RY13 PIK3R5 TLR8 GIMAP1-GIMAP5 RAC2 NBEAL2 CEACAM3 HRH2 ADGRE2 DEF6 ANKRD13D R3HDM4 ADGRG3 INTS9 NLRC4 CTSS CSNK1G2 CXCR2
JAML ITGAX CCDC88B ALOX5 STXBP2 TGFB1 NCF1C ATP2A3 FLOT2 CCR2 ABCA7 ARAP1 SSH2 KLF2 SECTM1 PLEKHO2 CD37 FRAT2 ABTB1 SELPLG LITAF PGGHG CORO7 ZNF467 FFAR2
RNF166 FGD3 KCNAB2 FYB1 MTND3P24 MMP25 CD3E CD53 TBC1D10C GLT1D1 ZBTB7B PHOSPHO1 OSCAR MSRB1 STAT6 IL10RA ARHGAP30 CD247 LILRB3 RASSF3 APOBEC3A SLC12A9 SIGLEC5 AP5B1 PLXNC1
ETS1 ARHGAP4 SEMA4D GMIP INPP5D COTL1 RASGRP2 TNFRSF14 NCF2 TRANK1 LYN ARHGAP27 FMNL1 RAB43 FRAT1 SH3BP2 LAPTM5 SAP25 DENND3 YPEL3 SIRPB2 SLC12A6 RASAL3 FNBP1 NADK
S1PR4 HCK CDC42SE1 RIN3 SIGLEC14 RPS6KA1 CSK ABHD17A IL16 MBOAT7 HLA-C EVI2B LRCH4 TMC6 APOBR TXNIP SELL TFEB FAM53B CFP RIPOR2 PACS1 STAT5B PARP10 RCSD1
DYSF NCF4 LILRB2 BTN3A1 ZYX MPEG1 FPR2 PPP1R9B GCA NIBAN1 STK40 HCG27 MYO1F PRKD2 MCL1 HLA-E S100A9 MYO1G PSTPIP1 FUT7 ADGRE3 HCLS1 CARD11 PTAFR TNFRSF1B
CCDC88C SPI1 WDTC1 THEMIS2 ADCY7 MAP3K3 MYO9B FCN1 NCF1 RGS19 CTDSP1 RASGRP4 CPPED1 HLA-A SLC45A4 EFHD2 RHOG DOK3 NLRC5 GRK6 CYTH4 CYBA EVL VAV1 TCF7
